Organism: Drosophila melanogaster
Source: FlyEnrichr library GO Biological Process 2018
Set type: genes annotated to a Gene Ontology biological process

Genes (140):
- Antdh (Antennal dehydrogenase)
- Arr1 (Arrestin 1)
- Arr2 (Arrestin 2)
- CheA29a (Chemosensory protein A 29a)
- CheA75a (Chemosensory protein A 75a)
- CheA7a (Chemosensory protein A 7a)
- CheA84a (Chemosensory protein A 84a)
- CheA86a (Chemosensory protein A 86a)
- CheA87a (Chemosensory protein A 87a)
- CheB38a (Chemosensory protein B 38a)
- CheB38b (Chemosensory protein B 38b)
- CheB38c (Chemosensory protein B 38c)
- CheB74a (Chemosensory protein B 74a)
- CheB93a (Chemosensory protein B 93a)
- CheB93b (Chemosensory protein B 93b)
- CheB98a (Chemosensory protein A 98a)
- Desi (Desiccate)
- dpr3 (defective proboscis extension response 3)
- dpr4 (defective proboscis extension response 4)
- dpr5 (defective proboscis extension response 5)
- dpr6 (defective proboscis extension response 6)
- eag (ether a go-go)
- Galphaq (G protein alpha subunit q)
- Galphas (G protein alpha subunit s)
- geko (geko)
- Gr10a (Gustatory receptor 10a)
- Gr21a (Gustatory receptor 21a)
- Gr22a (Gustatory receptor 22a)
- Gr22c (Gustatory receptor 22c)
- Gr22e (Gustatory receptor 22e)
- Gr22f (Gustatory receptor 22f)
- Gr23a (Gustatory receptor 23a)
- Gr28a (Gustatory receptor 28a)
- Gr28b (Gustatory receptor 28b)
- Gr2a (Gustatory receptor 2a)
- Gr32a (Gustatory receptor 32a)
- Gr33a (Gustatory receptor 33a)
- Gr43a (Gustatory receptor 43a)
- Gr47a (Gustatory receptor 47a)
- Gr47b (Gustatory receptor 47b)
- Gr57a (Gustatory receptor 57a)
- Gr58a (Gustatory receptor 58a)
- Gr58c (Gustatory receptor 58c)
- Gr59c (Gustatory receptor 59c)
- Gr59d (Gustatory receptor 59d)
- Gr5a (Gustatory receptor 5a)
- Gr61a (Gustatory receptor 61a)
- Gr63a (Gustatory receptor 63a)
- Gr64a (Gustatory receptor 64a)
- Gr64b (Gustatory receptor 64b)
- Gr64c (Gustatory receptor 64c)
- Gr64d (Gustatory receptor 64d)
- Gr64e (Gustatory receptor 64e)
- Gr64f (Gustatory receptor 64f)
- Gr66a (Gustatory receptor 66a)
- Gr68a (Gustatory receptor 68a)
- Gr77a (Gustatory receptor 77a)
- Gr85a (Gustatory receptor 85a)
- Gr92a (Gustatory receptor 92a)
- iav (inactive)
- if (inflated)
- Ir11a (Ionotropic receptor 11a)
- Ir21a (Ionotropic receptor 21a)
- Ir25a (Ionotropic receptor 25a)
- Ir75a (Ionotropic receptor 75a)
- Ir75b (Ionotropic receptor 75b)
- Ir75c (Ionotropic receptor 75c)
- Ir75d (Ionotropic receptor 75d)
- Ir7a (Ionotropic receptor 7a)
- Ir8a (Ionotropic receptor 8a)
- Ir93a (Ionotropic receptor 93a)
- Itpr (Inositol 1,4,5,-trisphosphate receptor)
- Klp68D (Kinesin-like protein at 68D)
- mys (myospheroid)
- Obp18a (Odorant-binding protein 18a)
- Obp19a (Odorant-binding protein 19a)
- Obp19b (Odorant-binding protein 19b)
- Obp19c (Odorant-binding protein 19c)
- Obp19d (Odorant-binding protein 19d)
- Obp22a (Odorant-binding protein 22a)
- Obp28a (Odorant-binding protein 28a)
- Obp44a (Odorant-binding protein 44a)
- Obp46a (Odorant-binding protein 46a)
- Obp47a (Odorant-binding protein 47a)
- Obp47b (Odorant-binding protein 47b)
- Obp49a (Odorant-binding protein 49a)
- Obp50a (Odorant-binding protein 50a)
- Obp50b (Odorant-binding protein 50b)
- Obp50c (Odorant-binding protein 50c)
- Obp50d (Odorant-binding protein 50d)
- Obp50e (Odorant-binding protein 50e)
- Obp51a (Odorant-binding protein 51a)
- Obp56a (Odorant-binding protein 56a)
- Obp56b (Odorant-binding protein 56b)
- Obp56c (Odorant-binding protein 56c)
- Obp56d (Odorant-binding protein 56d)
- Obp56e (Odorant-binding protein 56e)
- Obp56f (Odorant-binding protein 56f)
- Obp56g (Odorant-binding protein 56g)
- Obp56h (Odorant-binding protein 56h)
- Obp56i (Odorant-binding protein 56i)
- Obp57a (Odorant-binding protein 57a)
- Obp57b (Odorant-binding protein 57b)
- Obp57c (Odorant-binding protein 57c)
- Obp57d (Odorant-binding protein 57d)
- Obp57e (Odorant-binding protein 57e)
- Obp58b (Odorant-binding protein 58b)
- Obp58c (Odorant-binding protein 58c)
- Obp58d (Odorant-binding protein 58d)
- Obp59a (Odorant-binding protein 59a)
- Obp69a (Odorant-binding protein 69a)
- Obp73a (Odorant-binding protein 73a)
- Obp83a (Odorant-binding protein 83a)
- Obp83b (Odorant-binding protein 83b)
- Obp83g (Odorant-binding protein 83g)
- Obp84a (Odorant-binding protein 84a)
- Obp85a (Odorant-binding protein 85a)
- Obp8a (Odorant-binding protein 8a)
- Obp93a (Odorant-binding protein 93a)
- Obp99a (Odorant-binding protein 99a)
- Obp99b (Odorant-binding protein 99b)
- Obp99c (Odorant-binding protein 99c)
- Obp99d (Odorant-binding protein 99d)
- Oct-TyrR (Octopamine-Tyramine receptor)
- Or24a (Odorant receptor 24a)
- Or42b (Odorant receptor 42b)
- Or43a (Odorant receptor 43a)
- Or43b (Odorant receptor 43b)
- Or49a (Odorant receptor 49a)
- Or49b (Odorant receptor 49b)
- Or67d (Odorant receptor 67d)
- Or83a (Odorant receptor 83a)
- Or85e (Odorant receptor 85e)
- OS9 (Olfactory-specific 9)
- pdm3 (pou domain motif 3)
- rdgA (retinal degeneration A)
- rdgB (retinal degeneration B)
- Sh (Shaker)
- sws (swiss cheese)
- Tk (Tachykinin)

Set: sensory perception of chemical stimulus (GO:0007606)
